GOBP_MHC_CLASS_II_BIOSYNTHETIC_PROCESS
Homo sapiens, MSigDB 2026.2.Hs, GO biological process

MHC class II biosynthetic process

Exact source: GO:0045342

Members (16):
IL10, CIITA, IFNG, XBP1, JAK2, RFXAP, IL4, PF4, RFX5, RFXANK, SLC11A1, CDK5R1, TAF7, SIRT1, SPI1, AZU1
